Organism: Homo sapiens
Source: Harmonizome dataset Allen Brain Atlas Adult Human Brain Tissue Gene Expression Profiles
Set type: tissue
Association: gene-tissue associations by differential expression of gene across tissues
Measurement: gene expression by microarray

High expression (1283):
SLC6A5, AOC3, TMEM151A, FAM194C, TNFRSF10A, GAS2, RLN2, CDC20, TRIM63, IQCF2, ALG12, OR1D5, HM13, RTL3, NUDT5, LGI2, SRARP, KRT71, KRTAP3-2, IL10RB, LILRA3, MYL2, MTRR, ACTG2, NLRC3,
CBY1, SEMA5A, CTTN, ATP6V0A4, DCDC2B, SMAD7, MCHR2-AS1, RPL23AP82, KRT83, P2RX2, COX4I2, MYH11, NOTCH3, MYADML, CDA, LENG1, NGF, RPL13AP17, TPM2, BAX, RREB1, SOX18, DUXA, OR6C74, DDX19A,
OR2Y1, STARD8, P2RX3, FSTL1, FOXN4, RPP25, IP6K3, PTGDR2, ENTPD5, ACTA2, LOC284072, MYLK2, URB2, LMO2, TYSND1, NCAPH, KRTAP6-3, RELT, CACTIN, GATA2, LPAL2, TRIP10, GHRHR, SACK1E, GOLGA2P11,
CARMN, CELA2A, GMNC, TMEM88, DEFB128, GPD1, PRB3, LINC00923, TMEM139, ZNF503, ACKR5, TRGV5, MDN1, F2R, SLC43A1, MYCN, SASH3, C9orf152, DDX4, ALAS2, SHOX, C11orf65, SLC22A23, BMP2, GPR3,
HRC, FAM74A1, TRPV5, PARM1, FBXL9P, LOC90246, FCAMR, PLA1A, DYNLT2, ZNF580, TMPRSS3, PPM1F, LRG1, SLC34A2, ADGRA2, MICALL1, LOC400553, KRTAP10-5, FAM120C, SLC11A2, PRICKLE3, C2CD4B, IL20RB, TRIM15, OR2W3,
ART5, SOX8, LOC440181, LOC440570, FCN1, LOC400684, LOC392196, CDR1, CCIN, ZNF746, MYH9, FMOD, ABHD3, HIGD1B, RRBP1, PLIN4, SYNPO2L, GGT2P, CHI3L1, PIGM, PSMB9, ORAI1, PPP6R1, CCL19, GALR3,
ALOX12B, VWA1, SH3TC1, SLC39A7, FAM178B, KRTAP21-1, ARHGAP27, FOXF1, ALDH3B1, RAB8A, HCCAT5, KIAA1549, PEX11G, AZGP1, CISH, EDN3, SOD3, POLR3D, LOC729173, NPC1L1, SLC6A6, CDC42EP1, BCDIN3D, VPS18, MYO15B,
CHD6, IFNL3, MRGBP, ACER2, VCF1, DES, SPNS3, ESRRB, FCMR, TNNT1, CA5A, EDN1, NR0B2, GAPDH, CCL17, PRR20A, PLEKHH2, GBP1, EVPLL, HBB, SEC14L5, HLA-F, GHRL, GJA4, SLC5A10,
RAMP2, FABP4, CRMA, SERPINB8, YIF1B, FAM215A, ZNF488, LAMP5, STMN4, ABCC11, KCNMB1, MYL9, IRX5, INHBB, IGF2BP1, HSD3B7, PLA2G2D, KCNJ4, CRIP1, PICSAR, GAL3ST1, SLC19A1, PFDN2, CHRNA1, SLC35G1,
SLC4A2, NSUN4, FTCD, PLEKHG7, TMEM37, SNRPGP15, GPR157, FOXL2, TSSK3, ZNF428, TBC1D10B, POLM, TMEM53, GGTLC2, LINC01191, NUTM2D, SIX1, GGT3P, CRIPTO, EPHX3, WNK4, FTSJ3, MAGEA12, IL26, DND1,
JOSD2, C7, FNTB, RBPJL, TSPY1, CCDC66, MSLNL, GSN, LOC441528, B3GNT6, GOLGA8EP, OR6W1P, CACNA2D4, EMC6, KATNIP, SMG1P2, OR2A1, CCDC166, TMEM35B, SLC4A11, KRTAP20-1, NDUFB9, CXCL12, PTPN1, COL6A3,
LOC401480, BCL6B, HCN2, S100A4, LINC00687, CCRL2, CLCN4, FHL5, REEP6, COX6A1, CBFA2T2, ANP32AP1, TTTY13, GXYLT2, KRTAP5-1, KRT222, MYBPH, ACTRT1, HBA1, C16orf78, CYSLTR1, LINC00671, SPATA22, TMEM273, CYSLTR2,
STC2, NCF1C, FOXQ1, GH1, S100A11, ZNF843, AGTRAP, CDK2, ARID1B, SLC6A18, ELF1, ITIH5, PLLP, INSYN2B, SHKBP1, SNX20, LOC441455, SCAMP4, AKR1B10, HSD17B7P2, CDC42EP2, EVA1B, PLA2G7, SLC5A4, ZNF548,
DAB2, DDO, MAFA, CA14, KRTAP10-9, SPANXA2-OT1, RNPS1P1, DTNB, HHEX, COX14, KLF4, ARHGEF5, SRC, LOC100131582, FOXE3, EMB, OR4D6, FFAR4, ZDHHC8, HBD, NAT16, MIP, SCIMP, RPA4, LRRC41,
LINC01144, MAGEB16, IL18BP, LRRC8E, EPHB2, ARHGEF1, OR8S1, KIF26A, AFAP1L1, TM4SF1, GDF15, ESR1, TMEM278, ZG16B, CBX2, KRT8, SLC10A1, DMBT1, PAX1, FN1, RP1L1, TMEM171, LCE6A, TRIM16L, FTMT,
DUX4L3, OSR2, CDC5L, FOXC2, PMAIP1, AGAP2-AS1, LPGAT1, LOC340085, FTHL17, ITGA1, FOXS1, LCE3A, CASKIN1, EDIL3, PFN1, ITGAL, DNAJB13, DNM2, ENPP6, ENG, SPINDOC, CLEC2L, TRAPPC10, IGSF10, GGT5,
LINC00938, TEDC2, MLPH, DAXX, OSGIN1, TAPBPL, OR2W5, GGT8P, RBM22, ACCSL, FAM193B, LINC00315, RBMY1A1, ITIH2, FGF8, KICS2, ARSI, HMGB4, CASKIN2, TNFAIP8, C8orf74, LILRA6, MTA2, SORT1, CHRM5,
NFE2L1, PECAM1, CT45A6, NAT8B, PARD6G-AS1, CHMP4C, ACVRL1, LOC649330, CSPG4, LTB4R2, KCND1, NPCDR1, MATN1, REM2, CNN2, BCAM, CDCA3, IL32, LSR, MRGPRE, IGF2-AS, TACC3, LINC02908, ODAD1, TAGLN,
CEBPE, NKX6-1, EIF3H, S1PR4, NXNL1, ANKRD33, CLEC10A, FOXC1, CREBRF, HINT2, ABCG2, RARA, CNGB1, TAT, AMN, NLRP11, CCDC71, ZNF687, SLC23A3, FKBP15, EHMT1, TRAPPC14, QDPR, ACAN, PIK3C2B,
NMNAT1, FAM9B, MBOAT1, VWF, SLC5A11, SLC35G5, COA4, LOC440292, ACKR2, TAL1, NFE2L3, INCA1, POLR2F, VAMP8, GPR32, PRB4, BIN3-IT1, KLK6, CALHM3, KLK15, AGPAT4-IT1, AGPAT4, SOX17, COL1A2, ADAM7,
USH1C, TMC7, ENTPD2, ITIH1, QTRT2, GSDMD, DEXI, PSG11, DEFB132, CLIC3, SPINK8, MYCT1, HSPB6, FN3K, TMEM277P, TNFRSF12A, SLC34A1, LRRC32, C5orf58, CEACAM1, CD320, KCNC4, ACP5, DMRT1, TEX13B,
DUSP9, GBP2, C19orf25, SAPCD2, RPS6KA2, G6PC1, CFAP97D1, MYOG, MYBPC3, FRMD1, SLC45A3, PIK3CG, BGN, LOC729839, FAM163A, MRM1, TMEM14C, CRYBA2, TOMM22, KCNS3, CFHR3, SNX29P2, CIMAP1C, FGF6, LOC400099,
RBPMS, KLF2, PPDPF, OR11A1, KIR3DL1, HIC1, MUSTN1, F7, SLC22A25, NFAM1, STAP2, PSORS1C2, GOLGA2P5, LBH, ZNF572, MYADM, SPN, ZSWIM8, KNOP1, BACE2, LGALS7B, RHOBTB2, DUS3L, MYBL2, GYPC,
IGF2, PLBD2, GAB3, TJP3, OR4P4, GPAT3, PCDH12, LOC401176, MAS1L, UPB1, PRSS21, SLC1A5, FLJ36848, R3HDML, LINC02694, DCAF12L2, UCN3, TMEM215, EBP, AAMDC, IL1R1, USP17L25, PHOSPHO1, FAM234A, WASH7P,
LINC02875, OTOP2, OXGR1, CD27-AS1, NDUFV3, CCDC69, KRTAP13-4, FOXL1, RGPD8, KRTAP10-10, CEP350, ETV3, VAX2, EDA, APCDD1L, ERP29, SPATA32, BRF1, PAK4, OR1K1, DPT, DUSP15, POLR2A, KRTAP19-4, RUNX3,
PSPH, NFKB2, GPR119, SLFN12, MESP2, TP53AIP1, CD300C, PRRG2, MAMSTR, HDGF, TNS2, TTLL8, MUC5AC, BAMBI, APOBEC3D, KIF23, AJM1, AURKB, OR13C8, IGFBP7, TARM1, LGALS9, OR10Q1, UGT1A9, CACNG4,
TTC24, ITM2A, TEKT5, CLEC3B, GKN1, MRPL35, C19orf38, PROSER2, PLEKHA8P1, ADAM15, SLC6A10PB, FHIT, KLHL32, HAPLN2, PRR21, MAG, EMILIN2, TRPM6, FAM177A1, SUN2, SLC47A1, TBC1D22A-AS1, LIMD1, ADAMTS1, LOC441454,
OR3A3, FAM110D, ADGRF5P2, HBM, CDC42BPA, DKFZP434A062, GPER1, DRD4, ADRB3, ENTPD1, GP1BA, CXCL3, NATD1, OAS1, FRG2C, GATA1, OR10G2, ADGRF5, FAM90A27P, SPRR2E, PYROXD2, TMIGD2, PTPRD, LMOD2, DUX4L15,
MUC3A, SYS1, TMEM60, BICRA, PIK3AP1, S100A1, HBA2, PXDNL, C2CD4A, ST13P2, DLX4, FAM124A, TP53TG5, MGP, CALML5, HOXD1, TPSG1, GATA3, SYDE1, RDH16, MDFI, ACTL6A, TRIM35, NUCB1, CYP2B6,
ST3GAL4, CTSS, KRTAP19-7, NEUROG1, TSACC, PRX, HTRA1, ECHDC1, CASP5, C11orf42, NACC2, KCNG2, LCE3B, USHBP1, CGB1, CEACAM16, DGKQ, LIM2, ITGA7, GDF2, PRRX2, FBLN1, SNRPC, DPYS, KRT7,
TULP2, PITX3, DMRT2, CCL21, FREY1, TMEM125, GAFA1, PRMT3, SLC46A1, PDE6G, EN1, JPT2, INKA1, LIPN, EMP1, PCNX3, ZMIZ1, PLEKHH1, LILRB5, RYBP, POPDC1, KLK2, LOC100132062, B4GALNT3, LOC728819,
SCGB1C1, DENND2C, CDK3, MXRA5, DOCK6, PSMC2, UNC5C, GZMH, CNDP1, ZNHIT2, KCNQ4, ORMDL3, PRR23A, CACNG5, AIMP2, CCDC185, AGER, SLC22A12, IL12RB1, WDTC1, TMEM204, TP53I13, FGF7P3, ZNRF4, ADAMTS7P3,
PCYT1B, OR10H2, SOX7, LINC00339, SIGLEC7, FCGR3B, FAM201A, ESPL1, G6PC3, NOL6, OR4K2, LOC100130256, PERM1, GPSM3, CAT, TBXAS1, ACTL10, GALNT8, HDAC1, APOL3, ZNF624, STARD7-AS1, SBK2, LITAF, FITM1,
ZBTB26, CYP3A43, GINS4, PVT1, DSP, SELENOP, TSPAN10, SLC28A1, PSG7, RASGRP4, TMEM239, SCARB1, UCN2, GJB1, C1GALT1, PMFBP1, PRXL2C, KCTD9P6, SH3YL1, RDH14, APOA1, LIMS2, VAMP1, TXLNGY, ARMH4,
LCN9, LIME1, OR1E1, NUBP2, LRRC52, SNX1, TBC1D28, GPR39, CRYAB, STX2, TSPO, TLX1, TUT1, SLC67A1-AS, ZNF688, FOXE1, PF4, TYMSOS, ERVV-1, C1QL4, CDIPTOSP, CYP11A1, TLX1NB, FMNL3, CARD6,
FEZ1, OBP2B, LOC439951, GAB4, CSF1, SPACDR, CNDP2, TM4SF18, KRTAP5-7, LAMA3, CPA5, B3GAT1-DT, ONECUT1, CDH26, BCORP1, ACIN1, TAS2R60, HYCC1, GGT1, TASL, PCSK7, SGMS1, CCN1, LINC02913, RNF44,
GK5, CLEC9A, CD7, NME8, DAPK2, GPR25, TJAP1, NOTUM, PTMA, KRTAP12-4, POMC, KLF3, CFAP65, VPREB3, AGXT, OR10H5, APLP1, KCNG4, LRRC63, TFEB, FRAT2, ITGA8, SLCO3A1, TNXB, TMEM191B,
POLR2J2, CAVIN1, HMOX1, IGHG2, MS4A15, MAP7, STXBP3, SERF1B, SHROOM4, BANF1, ABHD5, LITATS1, OGN, FLJ16124, ZC3H3, MIR17HG, MMP19, SLC7A6, HTRA3, KRT17P5, HMSD, GJC2, SEMA3G, NEO1, LANCL3,
PRR25, CDC50B, FTH1P14, TMC4, COL6A5, PFN1P2, CENPK, SCLY, ADRB2, KRT9, MAPT-AS1, SPMIP9, IL17C, PTP4A3, HHLA2, SLC2A1, TLK2, MYLK, ZNF703, ZNF286A, EXOC3L1, APOL4, GLIS3-AS1, OR2B2, PEAR1,
CCDC17, IGLL1, NCF4, KRTAP19-8, RAD51B, KLKB1, CD3D, SGK2, IGFALS, BLOC1S3, SLC7A14, RAD51, PRR18, NPY4R, ATP1B1, SLC35E3, MITF, SLF2, TF, FOXA3, OR2B11, LYZL6, RTL4, UGT3A1, CACFD1,
CASP10, LIN28A, MEF2D, MUC4, HLA-K, SLC11A1, IL9R, MON1B, MIOX, LOC646938, PFDN6, TBXA2R, IGFLR1, IFI27, HOXD3, KRT85, CNGA1, TZMP1, KLF1, DCST2, MAP3K11, PEDS1, DCD, MAB21L2, CIRBP-AS1,
COXFA4L2, ZNF324B, KDELR3, POLD4, FKBP10, MIER2, PARP10, LYPD3, CCDC159, GPC2, NAPSA, ZNF362, CKM, LOC401021, FBN3, VGLL2, NIPAL4, SLC16A5, OLFML3, FAXDC2, RAP1A, PPARA, ERG, ZNF213, SWSAP1,
RHCE, ST14, PFDN1, CPLX1, SMTNL2, LOC727803, B3GNT7, BHLHE23, NKX2-3, PLOD3, FXYD3, MINPP1, LGALS7, GALNT6, LOC100129434, ABI3, MAB21L3, PMEPA1, GALE, EPN3, MRPL11, CASP1, TSPAN32, PIP, MPC1,
GDNF, PRRG4, PKD1L2, CDH19, PPAN-P2RY11, SLX1A, CD37, LRP5, OR4X2, GLTP, KRTAP10-12, LOC113230, GNG7, COL18A1, FAM124B, OR6N2, DLL4, FIBIN, NARS1, LINC00472, GSTZ1, STRA6, GPR156, SLC37A2, ROM1,
CLPS, CLDN11, CLEC14A, ANG, CCNI2, PDP2, KRTAP5-10, OXT, C1orf226, LINC01120, TAS2R1, LPIN3, SMARCE1, SMIM7, MUC6, MYOD1, DHCR24, TCL6, HUS1B, KRTAP2-3, COX8C, RHOBTB1, CDKN1C, FAM216B, GPHB5,
CTSV, RGS13, MEX3D, LINC02914, WFDC8, TGFA, PPP1R18, FOXO4, SLC25A47, ZNF101, TNIP1, COL9A2, SCRT2, ID3, GGTLC1, KRT8P45, OR4D2, TMEM72, SEMA4D, TMEM150B, EPB41L4A-AS2, NCAPD2, HOXA11, GUCA2A, HAGLR,
ZNF579, SLC38A12, CDK11B, TBX2, XPC, SYNJ2, MB, GDF7, AKT1S1, LOC391334, JAM3, HOXA4, NES, LINC01126, AQP8, INTS5, SCCPDH, REP15, PINX1, HLA-DQA2, NAA25, GLRA1, TLL2, FGD4, KRTAP6-2,
LSMEM2, PRDM11, CILP2, EML2, INA, RSPH6A, ZFYVE19, DHX34, JAG1, TRIM64EP, TKT, COL6A6, ANGPT4, ANO7, PRR22, GFRAL, UGT8, LIPA, SLC20A2, DNAH17, GPR37, ZDHHC12, TMEM87A, LCE1A, OSM,
NUSAP1, IL22RA2, DCAF4L2, TACR2, CASZ1, FLJ23867, TEX56P, PHLDA3, RECQL5, HCG4B, SLC35A2, SLC12A2, TMPRSS2, NXF3, SYNGR2, COBLL1, SPIB, ZFPM1, SLC25A2, ATP10B, FAR1, FAM43A, TBC1D12, FLT4, KISS1R,
CFH, TBX1, LYNX1, DDX11L2, LMCD1, IQGAP1, ARL4C, RRAS, F13A1, SHQ1, GIMAP6, C19orf18, TMEM117, MAP3K20, CXCL8, IMPG1, IPO13, ASCL5, GIMAP5, SPATA2L, ZNF157, PRELID2, CERS2, GIGYF2, DNAJC22,
RGS5, CD86, CNFN, GAS8-AS1, MRAP, SCGB3A2, FRYL, FCER1G, ERICH2, MAFG-AS1, TCF12, SOX10, IVL, KRTAP9-4, GLB1L2, HOMEZ, LZIC, CASP4, LIPE, ADH1C, ACBD4, NEFH, CARNS1, MUC12, TCP11L2,
MVB12B, MMEL1, TARS3, ONECUT2, CBLC, ST13P18, IFITM4P, SCTR

Low expression (330):
WDR5, FSD1L, MFAP1, MAPKAPK5, MBD4, FREM1, CSTF3, NIPSNAP2, FUBP1, VPS37A, ECD, HSF2, ACADSB, EAF2, HMGN4, TSN, DHX58, WIPI2, GOLT1B, KANSL1-AS1, KAT7, SFXN4, YKT6, ETFA, FKBP14,
DDX10P2, KIAA0825, RBM23, TTC5, UBA2, TRIQK, TENT4B, PDK1, DNTTIP1, ARMCX1, PCSK4, SMIM19, TMED6, STARD7, HDGFL3, LOC100132147, CTCF, KRIT1, FAH, NEBL-AS1, ILKAP, TANGO6, POLR3H, SLC30A5, CDYL2,
ZFP30, VEZT, METTL2A, SPINK9, LOC728613, TSC2, EGFEM1P, TASP1, RLIG1, LRRC40, TOP3A, ZNF32, ELP1, DHX57, EFCAB7, SLC25A38, COQ9, AASDH, NARS2, ZBED10P, SPANXN2, CDO1, ASL, PRELID1P1, HAUS2,
LOC646517, FOXRED2, SELENOT, TSPYL3, DYNC2H1, EXT2, CBS, C2orf81, ABCA10, ZC3H14, ZNF709, DDAH1, NADK2, RSBN1, UTP18, CWF19L1, HACE1, MAPK1IP1L, CRLS1, CNTNAP3P2, GPS2, CLYBL, PRODH, IQCE, CHPT1,
TMEM8B, NBAS, ZBTB44, EXOSC7, TMEM67, CST2, RNF2, CFAP70, CSNK1G2, PHOSPHO2, BOD1, TIGD6, TINAG, LRRC9, IMMP2L, ZNF597, SPATS1, RSBN1L, GFPT1, GNMT, CHSY1, TNFSF12, CRLF3, TAF9, IFT81,
ZNF774, SUPT7L, DGCR6L, NRIP1, CPSF4, SMYD3, ATP6V0E2-AS1, ZCCHC9, DENND2B, GAK, RAI1, CEP89, TMEM9, PEX39, USP22, DERL2, TRAPPC11, EPG5, SIN3A, MARCHF6, BPHL, COQ8A, MORC3, NELFA, SLC71A3P,
DENND4A, DDX42, UBN2, LRIF1, HNRNPM, NMT1, ZNF700, TOM1L1, SESN1, CCDC107, PYCR1, TOR1B, KDM3B, SCAF8, MACROD1, AFF4, RPA2, ZNF84, GEMIN4, PCDHB4, VTI1B, SHISA5, ZNF433, ERI3, ZNF674,
ZMYND10, HEXB, DNAJC24, ZNF528, FMN2, ANKRD54, MEPCE, MRS2, CSNK2A2, WIZ, RPRD1A, NUP58, EIF4ENIF1, GSTM5, CLDN12, KCND2, DOCK7, FKBP3, NTNG1, POLR3E, LINC01560, ZSCAN1, GMFB, CYP2C8, DZIP1,
SUGP1, PRUNE1, RCHY1, DONSON, VAMP4, NOL11, POMK, GNPAT, STRN3, VHLL, IFT27, TM2D3, DCLRE1A, ZNF197, SLMAP, PABPC1L2A, PCDHA11, RGN, MRPS18A, CYS1, BRWD1, NDUFA10, PUM2, DBIL5P, MAP4K3,
TMEM106C, DHRS12, RUSF1, RIC3, IFT140, ZNF547, FBXO9, CHCHD3, AKIP1, STGC3, RBM12, GCNA, IMMP1L, SLC25A16, EID2B, TMEM161B, HINT3, CSNK1G3, APEX1, CRELD2, LPAR3, HTR5A, FAM167A, FCHSD2, OCM2,
PPRC1, FASTKD3, FBXL18, VPS39, TTLL12, RIDA, MOB4, ASPH, IKZF4, RTL6, KLHDC2, CRY2, C5orf34, DMXL1, LOC401777, PLXNB2, PTOV1, BAK1, ABL2, DUSP26, STKLD1, IP6K1, MIOS, WDR3, MSH2,
HBZ, CNTN1, DDX20, ZNF654, RSF1, JAKMIP2, ALG10B, MCM6, TADA2A, WDSUB1, RAI2, MCTP1, TM9SF1, SRSF8, TNS3, MICU1, WDR82, GASK1B, CCNT2, SMAD1, FBXL2, SOCS5, ZNF471, CYP4Z2P, MED9,
SLC25A17, ATG4B, BAGE4, MBD5, MED16, MICAL2, AVL9, CZIB, EFHC1, UMPS, WDR54, NUP153, RNF214, DGCR6, TDRP, WDR45, SLC25A43, FMR1, GSTA2, SF3A3, B4GALT6, UBE2B, INTS12, SNUPN, GOLGA5,
NSD3, EPB41L5, BID, MAP2K5, MBTPS1

Gene set: superior olivary complex, right
